Organism: Mus musculus
Source: miEAA, miRWalk GO mature

microRNAs (29):
- mmu-let-7b-5p
- mmu-miR-124-3p
- mmu-miR-137-3p
- mmu-miR-153-3p
- mmu-miR-15a-5p
- mmu-miR-16-5p
- mmu-miR-17-5p
- mmu-miR-181a-1-3p
- mmu-miR-181a-5p
- mmu-miR-195a-5p
- mmu-miR-203-3p
- mmu-miR-210-3p
- mmu-miR-21a-5p
- mmu-miR-24-3p
- mmu-miR-297a-5p
- mmu-miR-301b-3p
- mmu-miR-30e-5p
- mmu-miR-31-5p
- mmu-miR-324-3p
- mmu-miR-340-5p
- mmu-miR-34a-5p
- mmu-miR-34c-5p
- mmu-miR-363-3p
- mmu-miR-425-5p
- mmu-miR-449a-5p
- mmu-miR-497a-5p
- mmu-miR-503-5p
- mmu-miR-541-5p
- mmu-miR-92a-3p

microRNA set: GO0007569 cell aging
